GO term: regulation of multicellular organismal process
Species: Gallus gallus
Database: Gene Ontology annotations
Description: Any process that modulates the frequency, rate or extent of a multicellular organismal process, the processes pertinent to the function of a multicellular organism above the cellular level; includes the integrated processes of tissues and organs.
Identifier: GO:0051239
Parent terms: is a regulation of biological process
Regulates: regulates multicellular organismal process
Child terms with annotated genes: regulation of cytokine production (306); regulation of epithelial cell migration (37); regulation of very-low-density lipoprotein particle remodeling (4); regulation of lipoprotein particle clearance (7); regulation of somitogenesis (3); regulation of ossification (56); regulation of heat generation (3); regulation of tissue remodeling (26); regulation of plasma lipoprotein oxidation (1); regulation of multicellular organism growth (9); regulation of hair cycle (1); regulation of respiratory gaseous exchange (7); regulation of system process (212); regulation of organ growth (25); regulation of hair follicle maturation (1); regulation of behavior (32); regulation of coagulation (33); regulation of cell activation (240); positive regulation of multicellular organismal process (662); negative regulation of multicellular organismal process (415); regulation of respiratory burst involved in inflammatory response (1); regulation of ovulation (2); regulation of morphogenesis of a branching structure (18); regulation of mucus secretion (1); regulation of high-density lipoprotein particle assembly (1); regulation of chylomicron remodeling (2); regulation of cold-induced thermogenesis (71); regulation of amyloid-beta clearance (4); regulation of sperm capacitation (1); regulation of embryonic pattern specification (1); regulation of fear response (2); regulation of histamine secretion by mast cell (1); regulation of oogenesis (1); regulation of determination of dorsal identity (2); regulation of multicellular organismal development (564); regulation of stem cell population maintenance (13)
Aspect: biological process
Further genes annotated only to more specific terms: 1256
Evidence codes: IEA electronic annotation

Genes annotated directly: involved in, IEA (25):
ITGB3, LOC769000, ROBO2, SHH, FGF3, ROBO3, MMP9, TOMM70, MACF1, TGFBR2, MBD5, PDGFB, SMAD2, OTUD5, WISP1, CSK, DICER1, SIRT1, NPTN, DUSP10, ROBO1, JAG1, IHH, HGF, CTGFL
